3-beta-hydroxy-Delta5-steroid dehydrogenase (NAD+) activity
Rattus norvegicus, Gene Ontology annotations

Catalysis of the reaction: a 3-beta-hydroxy-Delta(5)-steroid + NAD+ = a 3-oxo-Delta(5)-steroid + NADH + H+. Also acts on on 3-beta-hydroxypregn-5-en-20-one to form progesterone.

Identifier: GO:0003854
Synonyms: 3-beta-hydroxy-D5-steroid dehydrogenase activity
Parent terms: is a steroid dehydrogenase activity, acting on the CH-OH group of donors, NAD or NADP as acceptor
Aspect: molecular function
Evidence codes: IDA direct assay; IEA electronic annotation; ISO sequence orthology

Genes annotated directly (4):
- Hsd3b1 (hydroxy-delta-5-steroid dehydrogenase, 3 beta- and steroid delta-isomerase 1): enables, IDA PMID:1537836; IDA PMID:1955079; IEA; ISO
- Hsd3b2 (hydroxy-delta-5-steroid dehydrogenase, 3 beta- and steroid delta-isomerase 2): enables, IDA PMID:1985917; IEA; ISO
- Hsd3b3 (hydroxy-delta-5-steroid dehydrogenase, 3 beta- and steroid delta-isomerase 3): enables, IEA
- Hsd3b5 (hydroxy-delta-5-steroid dehydrogenase, 3 beta- and steroid delta-isomerase 5): enables, IDA PMID:16405651; IDA PMID:4392955; IEA
